Organism: Homo sapiens
Source: PTMsigDB
Category: disease-associated sites curated by PhosphoSitePlus

Proteins with sites that go up (4):
- MAP2 (microtubule associated protein 2): S1782 up; PMID 33526823
- MAPT (microtubule associated protein tau): T181 up; PMID 33762974
- SP4 (Sp4 transcription factor): S770 up; PMID 26049820
- STMN1 (stathmin 1): S25 up; S38 up; PMID 16925597

Proteins with sites that go down (2):
- GSK3B (glycogen synthase kinase 3 beta): S9 down; PMID 14745448
- DPYSL2 (dihydropyrimidinase like 2): S522 down; PMID 34330827

Signature: schizophrenia
